Organism: Homo sapiens
Source: Enrichr library DGIdb Drug Targets 2024
Set type: protein targets of a drug or compound
Resource: https://dgidb.org/

Genes (16):
- ABCB1 (ATP binding cassette subfamily B member 1)
- CXCL12 (C-X-C motif chemokine ligand 12)
- CXCL13 (C-X-C motif chemokine ligand 13)
- CYBA (cytochrome b-245 alpha chain)
- FCGR2A (Fc gamma receptor IIa)
- FCGR3A (Fc gamma receptor IIIa)
- GSTA1 (glutathione S-transferase alpha 1)
- IL6 (interleukin 6)
- JAK2 (Janus kinase 2)
- MS4A1 (membrane spanning 4-domains A1)
- NCF4 (neutrophil cytosolic factor 4)
- RPS19 (ribosomal protein S19)
- TET2 (tet methylcytosine dioxygenase 2)
- TGFB1 (transforming growth factor beta 1)
- TP53 (tumor protein p53)
- XIAP (X-linked inhibitor of apoptosis)

Set: RITUXIMAB
